Transcription factor: CUX2 (cut like homeobox 2)
Species: Homo sapiens
Database: ChEA3 tissue library, retina
Content: genes co-expressed with the factor in samples of this tissue

Co-expressed genes (300):
PAX6, RIMS3, LRRN3, PTPRO, SOX2, NWD2, SEMA6A, TMTC2, DTX4, FOXN4, JAKMIP2, SORCS1, CNR1, ADGRA1, ARHGAP21, TOX, ZHX2, ZNF662, SRGAP3, FGFBP3, PTPRD, ADGRL2, PTF1A, FYN, ARHGEF26,
NCAM1, MYB, FSTL4, SCUBE3, RNF144A, TRIM24, MEX3A, BARHL2, NR2E1, MAPK8, ZSWIM5, VASH2, NES, FXYD6, MVB12B, CEP41, PSD2, TUBA1A, CASTOR3P, KIF5C, GRIA2, TMEM178A, PLXNC1, SLC4A8, TRIM71,
AIF1L, DMTF1, CCNA1, PLPPR1, GRIP1, RBM4B, C2CD5, ZNF248, STOX2, GTF2IP1, TAC1, KIAA0408, MAB21L1, KIDINS220, PCGF3, ERV3-1, CNIH2, PTCH1, TENM4, MAGI1, SCN3A, EPHA5, ZNF117, ZNF300, MTERF2,
AGPAT4, WDR48, XPR1, RP3-403A15.5, RBM5, POGZ, SORCS2, TMTC4, TRIM45, PURG, TFDP2, STMN1, PKIA, TTC14, CDH20, FNBP1L, CD200, TSTD2, GNG2, REEP1, CADM3, ZFTA, RP11-248C1.3, KCNMB4, WDR19,
SMIM18, ZNF84, ZFP62, PRDM13, NEUROG2, MARCKSL1, THSD7A, KMT5B, CRMP1, CHD4, ZNF608, SENP7, ATAT1, TEKT2, DPYSL5, CLVS1, MEIS1, HNRNPDL, SCN2A, BCL7A, FZD5, FGF9, CGN, MACROH2A2, LRRTM2,
ZIC2, TMEM169, SESTD1, DENND11, HEYL, ASCL1, CRACD, PLCH1, TNKS, MOB3B, MTERF4, CELF2, ADGRB3, FAM131B, CAMK4, FEZF2, CCDC14, DCLK2, GLI3, HECTD2, GTF2IP4, DLL1, ADAMTS18, COL2A1, TRIM67,
NCAN, BACH2, ACTL6B, KIAA1549, PCDHB15, POU3F2, TIA1, ATL1, PTMA, RIMKLB, DNMT3B, WASF1, ADAM1A, CTNND2, CLK1, ARGLU1, PDE7A, MAP6, NBPF12, CXXC4, MTNR1A, MAPK10, CXCR4, ZC2HC1A, ZSCAN9,
NKAIN1, MARCKS, NAA40, RP11-798K23.5, INPP5F, VANGL2, ENKUR, NSG2, LMBR1L, GRM3, BCHE, STAG3, SEZ6L, NOVA2, LGR5, ASXL3, SNRPGP10, NSG1, ASTN1, TFAP2D, LSM11, AGAP4, ZNF22, CBLN2, DCLK1,
ARK2C, SLC7A3, PGM2L1, RCBTB2, BHLHE22, STMN2, TUBB2B, PNISR, PCDH19, LGR4, ZNF704, FNDC5, ELAVL3, NAALAD2, RP11-96L14.8, PHC1, NRCAM, PLXNA2, C2orf68, NSD3, PLEKHG1, EPHB2, TMEM121B, NKTR, RNPC3,
SLC25A27, SHISA7, RNF175, STX7, STRIP1, EPM2AIP1, CREBZF, TMEM218, MRPL9P1, CACNG4, PCDH8, SFPQ, TMSB15A, SEMA6C, CYP4F25P, GTF2IRD2B, RGS12, DACH1, SEPTIN3, GREB1, CELF5, MLLT11, RIPOR2, EPC2, PPIEL,
GPR161, SBK1, NASP, HNRNPA1, LRFN5, DACH2, P2RY12, KALRN, SLC35E2B, KANSL3, SULT1C4, DPY19L2, ZNF521, ZNF512, HNRNPH1, CRABP1, MSANTD3-TMEFF1, EFS, ATP6V1B1, MAP3K7, KIT, ZNF423, CCDC34, KLHL7, ZNF3,
SATB1, RP11-213G2.5, STON1, KLF12, PPP1R14C, TSC1, SF3B1, ZKSCAN7, TEKT1, HCN3, FAM184B, GALNT8, BCL9, FBXW7, ZNF311, MAGEE2, PTPRZ1, LY6H, TRH, RNF38, CNTRL, SPAG17, GABBR1, ZC3H13, ILDR2
